Gene set: Mouse 26 Sncg
Species: Mus musculus
Database: Enrichr library Allen Brain Atlas 10x scRNA 2021
Set type: marker genes of a cell type
Resource: https://portal.brain-map.org/

Up-regulated or higher (211):
A330102I10Rik Abca5 Abca8b Acaca Adarb1 Adissp Akap7 Ankra2 Arl5a Atxn7l1 AW549877 Azi2 Bcas2 Bend4 Bex4 C230057M02Rik Capza1 Ccdc107 Ccdc34 Cd99l2 Cdv3 Celf6 Cep170 Cers5 Cnn3
Coro1c Cpne2 Cpne5 Crebrf Crppa Csdc2 Ctnnbip1 Cwf19l2 Cygb Daam1 Dcaf5 Dennd2a Dnajc18 Dnajc27 Dnajc8 Dock1 Dock7 Dpysl5 Dusp26 Eif2s3x Eif4ebp2 Elovl5 Endod1 Enho Epb41l4a
Erlin2 Extl3 Fer Frmpd3 Galk2 Gatad1 Gcsh Gdap1l1 Gemin7 Get1 Gfpt1 Ggct Glod4 Gm26763 Gm27241 Gm48003 Gm49227 Gm6563 Gng4 Gpsm1 Grb10 Grin2d Gsdme Hccs Hdac5
Hdac6 Hipk2 Hmbox1 Hpf1 Insig1 Ints9 Ip6k2 Kantr Kazn Kcnk9 Klf8 Klhl13 Klhl5 Lbh Ldhb Letm2 Lix1 Lpcat1 Lrch2 Lrrc58 Lrrcc1 Ltap1 Macroh2a1 Mageh1 Mamld1
Maoa Marchf3 Mcc Mir670hg Mirg Mn1 Mturn Nap1l3 Ncoa3 Ngrn Nop53 Npy2r Nt5c3 Nudc Nudt11 Ostm1 Pank1 Pcbp3 Pdcl3 Pfdn4 Plppr1 Plppr3 Plvap Pot1b Ppp1r11
Prkar2b Prkd1 Prmt2 Prr3 Ptpn11 Pts Rab10os Rab18 Rab39a Rack1 Ralgps2 Rbm4b Retreg1 Rexo2 Rgma Rgmb Rnf181 Rpl15 Rpl31 Rspry1 Rwdd3 Samd4 Sarnp Sec61b Serf1
Serpine2 Sfxn1 Sgce Sh3bp5l Shoc2 Sike1 Silc1 Simc1 Slc25a1 Slc6a15 Slc7a14 Slc7a1 Smim30 Snapc5 Sncg Snrk Socs5 Spcs2 Sptssa Sri St7 Stip1 Stoml2 Syf2 Tbc1d30
Tbc1d9 Tbl1x Tceal5 Tceal8 Tcp11l1 Them4 Tmem126a Tmem132e Tmem169 Tmem183a Tmlhe Tmx1 Tnfaip8l3 Tnks Trir Trmt112 Tspan12 Ttc28 Tut4 Ube2j1 Ubfd1 Ubr5 Uri1 Vat1 Vav2
Vcf2 Vldlr Wdr37 Wdr6 Whrn Ypel2 Zfp426 Zfp512 Zfp560 Zfp9 Zhx3

Down-regulated or lower (17):
- Bcl11a (BCL11 transcription factor A)
- Lrrc7 (leucine rich repeat containing 7)
- Pbx1 (pre B cell leukemia homeobox 1)
- Adcy1 (adenylate cyclase 1)
- Plcb1 (phospholipase C, beta 1)
- Srgap3 (SLIT-ROBO Rho GTPase activating protein 3)
- Phf24 (PHD finger protein 24)
- Khdrbs3 (KH domain containing, RNA binding, signal transduction associated 3)
- Cap2 (cyclase associated actin cytoskeleton regulatory protein 2)
- Epha6 (Eph receptor A6)
- Slc24a2 (solute carrier family 24 (sodium/potassium/calcium exchanger), member 2)
- Slc8a1 (solute carrier family 8 (sodium/calcium exchanger), member 1)
- Apba2 (amyloid beta precursor protein binding family A member 2)
- Nfix (nuclear factor I/X)
- Mrtfb (myocardin related transcription factor B)
- Scn1b (sodium channel, voltage-gated, type I, beta)
- Rimbp2 (RIMS binding protein 2)
